TOR1B
Homo sapiens, Enrichr library BioPlex 2017

Set type: proteins that physically interact with the named protein or belong to its complex
Resource: http://bioplex.hms.harvard.edu/

Genes (10):
- ADPGK (ADP dependent glucokinase)
- CD1B (CD1b molecule)
- FBXO6 (F-box protein 6)
- GHITM (growth hormone inducible transmembrane protein)
- GIMAP2 (GTPase, IMAP family member 2)
- HLA-DPA1 (major histocompatibility complex, class II, DP alpha 1)
- KLRG2 (killer cell lectin like receptor G2)
- LMAN2L (lectin, mannose binding 2 like)
- MGAT4C (MGAT4 family member C)
- TNFSF8 (TNF superfamily member 8)
